spiny
Homo sapiens, Harmonizome dataset GeneRIF Biological Term Annotations

Set type: biological term
Association: gene-biological term associations from literature-supported statements describing functions of genes
Measurement: association by literature curation

Genes (10):
- BDNF (brain derived neurotrophic factor)
- CASP3 (caspase 3)
- DRD1 (dopamine receptor D1)
- DRD2 (dopamine receptor D2)
- EMX1 (empty spiracles homeobox 1)
- HTT (huntingtin)
- NRG1 (neuregulin 1)
- NTF3 (neurotrophin 3)
- PDE10A (phosphodiesterase 10A)
- PPP1R1B (protein phosphatase 1 regulatory inhibitor subunit 1B)
